# propionyl-CoA biosynthetic process

Organism: Bos taurus
Source: Gene Ontology annotations
Aspect: biological process
Evidence codes: IEA electronic annotation

The chemical reactions and pathways resulting in the formation of propionyl-CoA.

Genes annotated directly (1):
- ACAT1 (acetyl-CoA acetyltransferase 1): involved in, IEA

Identifier: GO:1902860
Synonyms: propionyl-CoA anabolism; propionyl-CoA biosynthesis; propionyl-CoA formation; propionyl-CoA synthesis
Parent terms: is a fatty-acyl-CoA biosynthetic process; is a propionyl-CoA metabolic process
